Organism: Homo sapiens
Source: Comparative Toxicogenomics Database

Marker or mechanism genes (4):
- CRH (corticotropin releasing hormone): PMID 21359208
- POMC (proopiomelanocortin): PMID 19153526, 6088243
- PRKACB (protein kinase cAMP-activated catalytic subunit beta): PMID 29669941
- PRKAR1A (protein kinase cAMP-dependent type I regulatory subunit alpha): PMID 15521956, 29367455

Disease: Cushing Syndrome
Identifier: MESH:D003480
